negative regulation of positive thymic T cell selection
Homo sapiens, Gene Ontology annotations

Any process that stops, prevents or reduces the frequency, rate or extent of positive thymic T cell selection.

Identifier: GO:1902233
Synonyms: down regulation of positive thymic T cell selection; down regulation of positive thymic T lymphocyte selection; down regulation of positive thymic T-cell selection; down regulation of positive thymic T-lymphocyte selection; down-regulation of positive thymic T cell selection; down-regulation of positive thymic T lymphocyte selection
Parent terms: is a negative regulation of T cell differentiation in thymus; is a regulation of positive thymic T cell selection
Regulates: negatively regulates positive thymic T cell selection
Aspect: biological process
Evidence codes: ISS sequence or structural similarity

Genes annotated directly (1):
- PTPN2 (protein tyrosine phosphatase non-receptor type 2): involved in, ISS
